Organism: Homo sapiens
Source: Enrichr library Rare Diseases AutoRIF ARCHS4 Predictions
Set type: genes associated with a disease
Resource: https://amp.pharm.mssm.edu/geneshot/

Genes (200):
ABCC1, ABCD1, ABHD12, ACADVL, ACO2, ACP2, ADRM1, AGPAT3, AKT1, AKT1S1, ALDH4A1, AMDHD2, ANAPC2, ANKRD52, AP1B1, AP3D1, APH1A, ARFGAP1, ARHGEF10L, ARHGEF11, ARHGEF2, ARL8A, ATXN2L, ATXN7L3, BAG6,
BCL3, BSG, C1QC, CALR, CAPNS1, CARM1, CCAR2, CD81, CDC37, CDC42BPB, CEBPB, CENPB, CERS2, CHMP4B, CLCN7, CLPTM1, CLUH, CMTR1, CTSD, CTSZ, DAPK3, DHX38, DLST, DNAJC5, DPP7,
DVL1, EHD1, EIF3B, EIF4G1, EIF4H, EPOP, ERF, ESRRA, FBXL19, FLII, FURIN, GAA, GAK, GANAB, GLUD1, GNB2, GRINA, GRN, HDLBP, HIRA, ICAM1, IER3, ILRUN, INF2, INPPL1,
INTS1, IRAK1, ISY1-RAB43, KDM5C, KHSRP, KIAA2013, KIF1C, KLF16, LAMP1, LONP1, LRRC59, MAFG, MAFK, MAN2B1, MAPKAP1, MAPKAPK2, METRNL, MFN2, MGAT1, MGAT4B, MINK1, MOGS, MYO9B, NACC1, NACC2,
NAGLU, NCOR2, NDST1, NECTIN2, NELFB, NFE2L1, NFKB2, NINJ1, NOMO1, NOMO2, NOP9, NUCB1, OGDH, OGFR, OSGIN1, P4HB, PES1, PFKFB3, PHRF1, PI4K2A, PIM3, PLAUR, PLEKHM2, PNPLA6, POR,
PPARD, PPIF, PPP1R12C, PPP6R1, PRKACA, PRKCSH, PRPF19, PRRC2A, PSAP, PSMD3, PTPA, PTPN1, PTPN23, PXDC1, RAB1B, RAB35, RAB5C, RANGAP1, RAPGEF1, REXO1, RNH1, RRBP1, RUSF1, SART1, SBF1,
SBNO2, SCAF1, SDF4, SEC61A1, SENP3, SEPTIN9, SIRPA, SLC27A4, SLC39A7, SLC4A2, SMG5, SPHK1, SPSB1, SQSTM1, SRC, SRXN1, SUPT6H, SURF4, SZRD1, TAOK2, TBC1D9B, TFE3, TICAM1, TJP2, TMBIM1,
TMEM259, TMEM63B, TNIP1, TOM1, TPCN1, TPD52L2, TRAF7, TRIM25, TRIP10, TSPAN4, U2AF2, UBE2Z, UPF1, USF2, USP19, VAC14, WDR1, WDR81, XAB2, YKT6, ZC3H12A, ZC3H7B, ZDHHC5, ZNF768, ZNF865

Set: Spinal shock
